# BAY-7081

Organism: Homo sapiens
Source: Probes & Drugs

Targets (5):
- PDE5A (phosphodiesterase 5A): biochemical pActivity 5.53
- PDE4B (phosphodiesterase 4B): cellular pActivity 5.4
- PDE11A (phosphodiesterase 11A): cellular pActivity 5.18
- PDE8A (phosphodiesterase 8A): cellular pActivity 5.83
- PDE9A (phosphodiesterase 9A): biochemical pActivity 7.82; cellular pActivity 7.82
